Organism: Homo sapiens
Source: miEAA, miRTarBase mature

microRNAs (36):
- hsa-let-7b-5p
- hsa-miR-103a-2-5p
- hsa-miR-185-5p
- hsa-miR-202-5p
- hsa-miR-218-5p
- hsa-miR-30a-3p
- hsa-miR-3154
- hsa-miR-3163
- hsa-miR-320a-3p
- hsa-miR-324-3p
- hsa-miR-337-3p
- hsa-miR-361-3p
- hsa-miR-3977
- hsa-miR-4777-5p
- hsa-miR-493-3p
- hsa-miR-518d-5p
- hsa-miR-518e-5p
- hsa-miR-518f-5p
- hsa-miR-519a-5p
- hsa-miR-519b-5p
- hsa-miR-519c-5p
- hsa-miR-520c-5p
- hsa-miR-522-5p
- hsa-miR-523-5p
- hsa-miR-526a-5p
- hsa-miR-548az-5p
- hsa-miR-548c-3p
- hsa-miR-548e-5p
- hsa-miR-548l
- hsa-miR-548n
- hsa-miR-548t-5p
- hsa-miR-6508-5p
- hsa-miR-6885-3p
- hsa-miR-7975
- hsa-miR-8067
- hsa-miR-9-5p

microRNA set: NFATC3
